tipranavir
Homo sapiens, DrugCentral

Targets (4):
- ABCB1 (ATP binding cassette subfamily B member 1): transporter
- CTSD (cathepsin D): pKi 4.82; enzyme
- CTSE (cathepsin E): pKi 5.05; enzyme
- PGA5 (pepsinogen A5): pKi 5.7; enzyme
